terminal web
Gallus gallus, Gene Ontology annotations

An actin-rich cytoskeletal network located beneath the microvilli of the apical plasma membrane of polarized epithelial cells. In addition to actin filaments, the terminal web may contain actin-binding proteins, myosin motor proteins, and intermediate filaments. The terminal web can function as a contractile structure that influences the spatial distribution of microvilli as well as the development and morphogenesis of tissues containing polarized epithelial cells.

Identifier: GO:1990357
Parent terms: is a cortical actin cytoskeleton
Aspect: cellular component
Evidence codes: IDA direct assay; IEA electronic annotation

Genes annotated directly (3):
- ACTN1 (actinin, alpha 1): located in, IDA (part of small intestine) PMID:6799520
- KRT24 (keratin 24): located in, IEA
- VCL (vinculin): located in, IDA (part of small intestine) PMID:6799520
